ciliary transition fiber
Canis lupus familiaris, Gene Ontology annotations

A nine-bladed, propeller-like protein complex that links the distal end of the basal body and the cilium to the plasma membrane. Functions in protein sorting and gating (i.e. active and passive transport of proteins in and out of the cilium).

Identifier: GO:0097539
Synonyms: cilial transition fiber; cilial transition fibre; ciliary transition fibre; cilium transition fiber; cilium transition fibre
Parent terms: is a intracellular protein-containing complex; part of cilium
Aspect: cellular component
Evidence codes: IBA biological aspect of ancestor; IEA electronic annotation

Genes annotated directly (3):
- CENPF (centromere protein F): part of, IEA
- DZIP1 (DAZ interacting zinc finger protein 1): part of, IEA
- FBF1 (Fas binding factor 1): part of, IEA

Genes annotated directly: part of, IBA; IEA (4):
CEP164, CEP83, CEP89, NIN
